2-(1H-indazol-4-yl)-6-(4-methanesulfonylpiperazin-1-ylmethyl)-4-morpholin-4-ylthieno(3,2-d)pyrimidine
Homo sapiens, Harmonizome dataset CTD Gene-Chemical Interactions

Link: http://ctdbase.org/detail.go?type=chem&acc=C532162
Set type: chemical
Association: gene-chemical associations by manual literature curation
Measurement: association by literature curation

Genes (71):
BAX, FOXO3, GSK3B, RB1, VEGFA, CCNE1, WEE1, PDK1, CDK1, RPS6KB1, EIF4B, PTPN11, HIF1A, MTOR, CASP3, CASP9, MYC, BCL2, PIK3CB, NTRK1, PIM1, ERBB3, MAP2K1, SLC12A3, BAD,
CDKN1A, CDKN1B, NRG1, EGF, MAPK3, CCND1, LDHA, BCL2L11, AKT1S1, CA9, SKP2, MAPK1, ABCB1, AKT1, IGF1, BRAF, ERBB2, EIF4EBP1, EPAS1, KRAS, FOXO1, SGK1, NDRG1, PIK3CA, TFEB,
TP53, MAP2K2, PIK3CG, PIK3CD, CCNB1, SGK3, SLC2A1, EGFR, MCL1, RPS6, DGKD, LAMP1, PTEN, CCNE2, PARP1, CTSB, ABCG2, TNF, CHEK2, IL6, ABCB11
